DNA damage response signal transduction by p53 class mediator
Mus musculus, miEAA, miRPathDB GO Biological process mature

microRNAs (3):
mmu-miR-206-3p, mmu-miR-222-3p, mmu-miR-1a-3p
